Gene set: STK35
Species: Homo sapiens
Database: Enrichr library BioPlex 2017
Set type: proteins that physically interact with the named protein or belong to its complex
Resource: http://bioplex.hms.harvard.edu/

Genes (14):
HSP90AA1 HSP90AB3P CDC37L1 HSP90AB4P CTDSPL2 FKBP5 CDC37 HSP90AA5P HSP90AA4P UBP1 C1orf174 HSP90AB1 PRR14L TFCP2
